Transcription factor: Hlf (HLF transcription factor, PAR bZIP family)
Species: Mus musculus
Database: UniBind robust binding sites
Method: ChIP-seq peaks with a well-placed motif match, within 1000 bases of a transcription start site; from most of the collection's experiments

Genes with a site, most supported first (779):
Gm28095, Gdap1, Arid5a, Inpp4a, Rnf149, Coq10b, ENSMUSG00000103030, Ppil3, Nif3l1, Sumo1, Creb1, Idh1, Rpe, Slc11a1, Cnppd1, Retreg2, Hjurp, Per2, Stk25, Gm28536, Macir, Tmem37, Dbi, 3110009E18Rik, Actr3,
Ccnt2, 2900009J06Rik, Ctse, Mdm4, Gm29257, ENSMUSG00000101955, Nav1, Dennd1b, Ptgs2os2, Ncf2, ENSMUSG00000079138, Cenpl, Dars2, Mpc2, Dcaf6, Adcy10, Gm37982, Usf1, Cd84, Slamf9, Or10aa1, Gm15423, Drc8, Smyd3, Atf3,
Hsd11b1, Gm16897, Mthfd1l, Gm48614, Ifngr1, Aldh8a1, ENSMUSG00000097739, Vnn3, L3mbtl3, Mfsd4b3-ps, Slc16a10, ENSMUSG00000111108, Cdc40, ENSMUSG00000112766, ENSMUSG00000112843, Lims1, Tysnd1, Supv3l1, 4930507D05Rik, Hnrnph3, Pbld2, Cisd1, Gstt1, Hacl2, Arhgap45,
Zbtb7a, Aldh1l2, Chpt1, Gm17745, Lta4h, Hal, Gm18391, Gm34574, ENSMUSG00000111923, ENSMUSG00000112082, Gm34983, ENSMUSG00000112539, Slc16a7, B4galnt1, Mars1, Shmt2, Myl6b, Mtfp1, Ewsr1, Rhbdd3, Meis1, Slc1a4, Sertad2, Aftph, Ifi47,
Hnrnph1, Clk4, Msantd5l, Rmnd5b, Uqcrq, Guk1, Nlrp3, Pemt, 4930412M03Rik, Gm12273, Per1, Cntrob, Trappc1, Eif4a1, Polr2a, Kctd11, Mir6924, Eif5a, Dhx33, Spns3, Flot2, Slc13a2, Zfp207, AA465934, Ccl9,
Ccl6, Ccl3, Dusp14, ENSMUSG00000095969, Tspoap1, Ankrd40, Ube2z, Psmb3, Med1, Ormdl3, Cdc6, Stat3, Coasy, Nmt1, Gm22000, Taco1, ENSMUSG00000085255, Gm11714, Gm11656, Btf3-ps13, Sumo2, Gm25364, Mfsd11, Srsf2, Gm11747,
Anapc11, Mafg, Gm11792, Cybc1, Rab10, Sf3b6, Gm29541, ENSMUSG00000112569, Sypl1, 4933406C10Rik, Ifrd1, Gm7008, Mir1938, Heatr5a, Mia2, Rdh11, Mideas, Ptgr2, Tshr, Cep128, Galc, Kcnk13, Gm36756, Rin3, Vrk1,
Ppp2r5c, Gm19605, Pld4, Ighv8-4, Ighv8-6, ENSMUSG00000106325, ENSMUSG00000106420, Ighv8-13, ENSMUSG00000091087, Gm5034, Zfp386, Gtpbp4, ENSMUSG00000085788, H2bc12, H2ac12, ENSMUSG00000104608, H4c8, Gm11335, Hfe, H2ac4, H3c2, ENSMUSG00000106203, H4c1, Gpld1, Gm47754,
Txndc5, Ranbp9, Fgd3, Nfil3, Lman2, Dok3, B230219D22Rik, Naa35, Ctsl, Zbed3, ENSMUSG00000114656, Mocs2, Emb, Gm17509, Oxsm, Gm47794, Nr1d2, ENSMUSG00000114352, Lrmda, Gm47921, Eaf1, Mettl6, Dph3, Oxnad1, Timm23,
Glud1, Shld2, Gm18811, Lgals3, Atg14, ENSMUSG00000115571, Rnase4, Ang, Trav16, Pabpn1, Pck2, Psme1, 2410022M11Rik, Il17d, Sorbs3, Mtrf1, Cln5, Rap2a, Rimoc1, Gm2093, Ttc33, ENSMUSG00000087532, Gm49095, Wdr70, Nadk2,
Rxfp3, Retreg1, Zfp706, Gm26766, Klf10, Trib1, Gm37947, Ndrg1, ENSMUSG00000091412, Slc45a4, Gm5960, Ccdc166, Scrib, Plec, Dgat1, Commd5, Ift27, Gm49694, Josd1, Atf4, Tef, Gm17597, Snu13, Mir33, Pheta2,
n-R5s41, Brd1, Trabd, 1810021B22Rik, Yaf2, Pfkm, Asb8, Dip2b, Tmt1a, ENSMUSG00000090062, Gm49499, Itgb7, Atf7, Naa60, Gm20695, Rogdi, Hic2, Gm49573, AA914427, ENSMUSG00000087556, Gm15651, Bcl6, Gm37419, Gm15729, Dynlt2b,
Tnk2, Ccdc191, Qtrt2, Btla, Ift57, Cd47, Pcnp, Tbc1d23, Filip1l, Gm20942, Samsn1, D16Ertd472e, Gm26153, Gm49708, Gm49709, Urb1, Olig2, ENSMUSG00000085337, Morc3, ENSMUSG00000116927, Gm48978, ENSMUSG00000116929, Gm21926, Tagap, Acat2,
ENSMUSG00000095980, Fam120b, Lix1, Lnpep, Pkmyt1, Jpt2, Jmjd8, Wdr90, Rab40c, Bltp3a, Mapk14, Kctd20, ENSMUSG00000117080, Stk38, Pi16, Kifc1, ENSMUSG00000073415, Ddx39b, H2-Q10, ENSMUSG00000092219, ENSMUSG00000089849, Gtpbp2, Lrrc73, Mocs1, Gm20540,
Ptprs, Safb2, Safb, Zbtb14, ENSMUSG00000117069, Ypel5, Nlrc4, Gm31645, Srsf7, Ttc39d, Cox7a2l, Prepl, Camkmt, ENSMUSG00000117414, Nrxn1, Zfp24, Spata24, Gm50318, Cep120, Tcf4, Poli, Ska1, Timm21, Fbxo15, Aldh3b1,
Aip, Mrpl11, Sf3b2, Gm50203, Gm50151, Esrra, Otub1, Gm50345, Gna14, Gcnt1, Gda, 2410080I02Rik, Pank1, ENSMUSG00000117990, Fra10ac1, Blnk, Marveld1, Got1, ENSMUSG00000092871, Scd1, Fbxw4, Cfap58, Add3, ENSMUSG00000097636, ENSMUSG00000095530,
ENSMUSG00000105118, Dclre1c, Itih5, Gm37851, Stam, Stamos, Cacnb2, Apbb1ip, Pdss1, ENSMUSG00000069136, Nrarp, Man1b1, Card9, Snora65, Cytip, Gm13546, Marchf7, Tank, Gm13632, Chn1os1, Calcrl, Clp1, Spi1, Caprin1, Hipk3,
D330050G23Rik, Bmf, Knl1, Tmem62, Ctdspl2, Mageb3, Slc27a2, Morrbid, Sirpa, ENSMUSG00000082044, Rnf24, Shld1, Gzf1, Nanp, Tbc1d20, Trib3, Id1, Acss2, Dlgap4, 4930405A21Rik, Ctnnbl1, Ppp1r16b, Gm14221, Top1, Fitm2,
ENSMUSG00000053353, Elmo2, Zmynd8, ENSMUSG00000085274, Kcnb1, 1110018N20Rik, ENSMUSG00000087684, Zfp64, Rtf2, LOC118568483, Gnas, Ctsz, Prpf6, Tpd52, Myef2l, Gyg1, Mir7007, Gm43674, Sec62, ENSMUSG00000097786, Plk4, 5031434O11Rik, Gm38200, Rnf13, Mbnl1,
P2ry1, ENSMUSG00000102564, Slc33a1, 4931440P22Rik, Mir8120, 6430573P05Rik, Tmem131l, Hdgf, 1700113A16Rik, Snx27, Selenbp1, Psmd4, H3c15, H4c14, Gm38227, Pex11b, Gm42957, Gm42819, Bcl2l15, Gm43331, Synpo2, Mcub, Gm9408, Trmt10a, Mttp,
Pdlim5, Gbp3, Gbp2, Sh3glb1, Fubp1, Dnajb4, 5730460C07Rik, ENSMUSG00000085295, Ints8, ENSMUSG00000085027, Gm26049, Fktn, Rad23b, Ptbp3, ENSMUSG00000046145, Dmac1, Ccdc171, Pgm1, Txndc12, Btf3l4, Nsun4, Ppt1, Macf1, Mtf1, Yars1,
S100pbp, Snora44, Snora16a, Snhg12, ENSMUSG00000105911, Tmem222, Hmgn2, Paqr7, Aunip, ENSMUSG00000085823, Rcc2, Spen, ENSMUSG00000084807, Nadk, Cldn12, ENSMUSG00000086528, Tmem243, Rsbn1l, 5031425E22Rik, Pus7, Zfp513, Bod1l, ENSMUSG00000107193, Ube2k, Gm42569,
2010109A12Rik, Ccni, Abraxas1, Gm43514, Aff1, Gm35315, Galnt9, Srrd, Hps4, Acad10, Brap, AI480526, Hcar2, Tmed2, Aacs, Abhd11, Gm43372, Baz1b, Orai2, Fis1, C130050O18Rik, Tnrc18, Ptcd1, Cpsf4, Slc46a3,
Gm42791, 5930430L01Rik, Alox5ap, Gm43598, ENSMUSG00000085264, Gm42852, Tpk1, Lrrc61, Creb5, Nt5c3, Gm42889, 0610030E20Rik, Gm45051, Gm17034, Dqx1, 4930553P18Rik, Gm44417, Rab43, Slc6a6, ENSMUSG00000108185, Foxp1, Gm43935, Tmem40, Tmcc1, Hnrnpf,
ENSMUSG00000042087, ENSMUSG00000093105, Kdm5a, Gm16557, Clec4a2, Cd27, ENSMUSG00000101191, Gm15987, ENSMUSG00000098359, Gm44000, 2310001H17Rik, Clec12a, Smim10l1, Gm43982, Dusp16, Gm19434, H2aj, ENSMUSG00000105415, Etfrf1, Dnai7, Gm15781, Etfbkmt, Tarm1, Pira12, Ppp1r12c,
Zfp784, Ube2m, C5ar2, Arhgap35, Gm44589, Irf2bp1, ENSMUSG00000089636, Atp1a3, Ccdc97, Gm44699, E130208F15Rik, Tyrobp, Lsm14a, ENSMUSG00000086184, ENSMUSG00000108732, AI987944, Gm17102, Zfp975, 2310002F09Rik, Pold1, Atf5, ENSMUSG00000074141, Nup62, Pnkp, Fcgrt,
ENSMUSG00000076036, Misfa, E2f8, Gm44936, Gm27252, Mphosph10, Mcee, ENSMUSG00000069196, Kif7, Gm21057, Fes, ENSMUSG00000084462, 4933406J10Rik, Tlnrd1, Gm44861, Gm45222, Rab30, ENSMUSG00000074024, Ddias, Prcp, Gm18943, Rab6a, ENSMUSG00000052749, ENSMUSG00000081911, Ccp110,
Polr3e, Igsf6, Il4ra, Sh2b1, Bola2, Slx1b, Mylpf, Tbc1d10b, Sephs2, Gm44729, Itgal, Itgam, ENSMUSG00000108596, Ate1, Gm44647, Inpp5a, Tnfrsf23, Irs2, Mcf2l, Atp7b, Alg11, Gm15346, Ash2l, ENSMUSG00000087981, Gsr,
Rbpms, Gm29243, Mtus1, Acsl1, Irf2, Gm16675, Gm45479, Kxd1, Gm45706, Smarca5, Tbc1d9, ENSMUSG00000074228, Mir27a, Mir24-2, Mir23a, Gm26532, Mir3074-2, Dnaja2, Lonp2, Adcy7, Herpud1, Gm15890, Gm7418, Pskh1, Hp,
Phlpp2, Gm17344, Mlkl, 1700030J22Rik, Mphosph6, ENSMUSG00000074065, Osgin1, Fbxo31, ENSMUSG00000097812, Ankrd11, Mir7080, Tubb3, Gm16237, Cwf19l2, Birc2, Jrkl, Bkgd, Cep295, Plppr2, Rp9, Gm25861, Ccdc15, ENSMUSG00000064791, Ubash3b, ENSMUSG00000087801,
Man2c1, Man2c1os, Neil1, Cox5a, Pml, ENSMUSG00000089450, Rab27a, Cox7a2, 4930524O08Rik, Gm29395, Cep70, Gm38327, Dbr1, Ip6k1, 4930535L15Rik, Gpx1, Gm37401, Uqcrc1, Map4, Ptpn23, Ubp1, Fbxl2, ENSMUSG00000052724, Lztfl1, Ccr2,
Eola1, Ercc6l, Morf4l2, Phf8
